Gene set: PMC7191303 F1
Species: Homo sapiens
Database: Enrichr library PFOCR Pathways 2023
Study: PMC7191303
Set type: genes read from a pathway figure of a published paper
Resource: https://pfocr.wikipathways.org/

Genes (12):
AMOTL1, ARID1A, ERBB4, FAT4, LATS1, LATS2, MST1, NF2, NRG1, SAV1, TAFAZZIN, YAP1
